Organism: Homo sapiens
Source: ChIP-Atlas target genes
Method: ChIP-seq peaks within 1 kb of the transcription start site, averaged over public experiments; at most 1,000 genes are listed

Genes ranked by mean peak score (1000):
BIRC5, NUF2, GBA1, STX16, TMEM242, CDK5RAP1, SF3A3, MTBP, MRPL13, PEX3, ADAT2, NUP107, TBC1D31, WASHC5, NSMCE2, SPC25, ATAD2, DSTYK, INTS12, GSTCD, NME1-NME2, NME1, MTF2, HEXA, COX16,
TBC1D19, SSBP1, USP30, ZBED11, NDC80, METTL4, POLR2J3, PIKFYVE, RAB14, GSN, NPAS4, TMEM101, USPL1, HMGB1, TSFM, MTRNR2L2, VPS50, HEPACAM2, TACO1, TATDN3, NSL1, MRPL44, SCNM1, RPS7, LYSMD1,
RRP15, DRG2, COPS7B, MRPS31, PBK, NDUFS7, BNIP1, SLC24A1, INTS14, H4C15, H4C14, RBM28, PLEKHM3, DCP1A, NMNAT1, LZIC, ZCCHC4, VPS33A, STX18, TRIP4, CCDC146, COMMD9, WDR11, MRPS23, KDM1A,
COMMD4, TOP3B, FRA10AC1, SUMF1, RBL1, EIF3F, IFT56, MNAT1, RBBP5, SLX1B, SLX1A, BOLA2B, BOLA2, ITGB3BP, EFCAB7, ZSCAN25, DMAP1, VPS25, PPIP5K2, GIN1, CCNC, PSMF1, DDX1, MTIF2, GTF3C3,
PLK1, EIF2D, VTA1, NMBR, AP3S2, NSUN4, CGGBP1, C3orf38, MTFR2, WASHC2A, SMG8, NEURL2, CTSA, GTF2H4, POLG, OPA1, CRBN, NDUFAF5, ESF1, SMARCD2, NSA2, GFM2, AAR2, RFC3, CHMP4B,
DNTTIP2, PCOTH, MIPEP, MITD1, ZNF286A, WDR36, VPS72, MRPS18C, HELQ, GSPT1, TUT1, SPATC1L, ZNF609, KCTD18, AQR, NAGPA, LRRC37A3, KCTD5, FANCD2, SGO2, MPHOSPH10, MCEE, SELENOH, SEC13, LSG1,
INTS9, HMBOX1, GALK2, STAT3, RACGAP1, UBE2C, SPNS1, PHB1, GPATCH3, RTEL1, LSM5, ZNF668, SNRPB2, NFE2L2, IPO4, UTP25, PA2G4, ZNF212, TPX2, MRPL39, IDH3B, UCKL1, PIGL, MTOR, SLC33A1,
CENPF, COPS2, H4C11, TM2D1, MED18, BOLA2-SMG1P6, LRRC59, TSLIG2, TTLL4, SNRPD3, GUCD1, TRMO, PPP6R1, ESPL1, SEC22B, NR1H2, PUM3, TOMM22, WDR24, ALG10B, BRF2, MKI67, RPL27, PHF12, MIS18BP1,
COMMD2, SUGCT, MPLKIP, CSTF1, AURKA, RNF6, BUB1B, ATR, ALKBH3, PSMD3, NOL11, HIKESHI, ATP5MF-PTCD1, ATP5MF, RPTOR, NBPF1, SMIM12, MAN2C1, IQGAP3, KCTD9, H2BC4, CDCA2, POLR2J, GTF3C5, PAFAH2,
SCAND1, MED23, ECT2, KANSL1, TPRKB, NUP54, ZBTB6, CDK11A, RPL22, INO80B, ALG14, NTAQ1, ZNF555, WDR74, FAM133B, CALCOCO1, UBE2F, TPH2, MRPS33, CTNNBL1, CCDC107, TBL3, RBSN, XKR7, UBE2S,
TSLIG3B, ERAL1, PEMT, UBQLN4, LAMTOR2, SMC4, MTMR9, IFT80, TATDN1, NDUFB9, CWC25, DDX18, CCDC174, PSMB6, PMPCB, DHX8, MRPL16, FAF1, ZNG1E, HAGH, FAHD1, CCNG2, TAF2, KIF18B, ANAPC5,
SF3B6, FAM228B, CDC20, UQCC1, H4C8, ZC3HC1, IFT46, COASY, DCAF10, EIF1AD, BANF1, PAXBP1, BSDC1, MAP3K7, FAM227B, DTWD1, TMEM41A, POLR2E, ATAD3A, AURKAIP1, SCP2, BLOC1S1, TVP23B, TIMM10, THAP10,
SUPT7L, SLC4A1AP, SASS6, LRRC49, TRUB2, DFFA, COQ4, ZNF331, TEFM, TAMM41, CKAP2L, BCAS3, RTTN, PVALEF, LMTK1, HNRNPA1L2, PRPF6, AHCY, SLC25A51, MMACHC, CCDC163, TAS1R1, NOL9, DSCC1, NUCKS1,
RBM48, PEX1, KANSL3, ZNF785, ATG5, TOMM40, SLX9, NOL12, RIC8B, VPS33B, NCAM1, IFT88, UGGT1, INO80C, CLDN12, KAT7, CREBL2, TSPAN10, NPLOC4, AP5Z1, H4C2, AHCYL2, YTHDF2, RAD54L, MRPS15,
FCF1, AREL1, ZNHIT6, NUP42, WDPCP, MDH1, HAX1, ZFYVE1, RPS19, NEK2, TNC, TDRD7, GFM1, KMT5A, LMNB1, HIBCH, H2AC6, SLC39A3, KLHL20, KBTBD6, C1QTNF1, ZNF221, U2SURP, SCFD2, PPIL4,
KYAT1, MED15, SH2B1, SAC3D1, POMZP3, MAGOHB, TTC5, SLC35E2A, DERL1, FBXO48, APLF, TAF13, HUS1, CCAR2, SETDB1, SAAL1, IFT38, UQCC6, NDUFAF1, YIPF2, TIMM29, ACOX3, SLC44A1, MRPL38, MRM3,
GLOD4, SNRPB, HIPK1, SNIP1, DNAJC24, DCDC1, CPPED1, ING3, WDR70, DPH5, TSC22D4, NCAPG, MFSD1, DDX23, MTERF1, DFFB, CEP104, WASHC2C, FH, AKIRIN2, FAM185A, TNFAIP1, IFT20, PCNP, UTP3,
NDUFS3, KBTBD4, BORCS7, UCHL5, TOR1AIP1, RO60, MRPL3, MIGA1, MFF, RAB5IF, PIH1D2, NOTCH2NLC, NKAPD1, ALG10, NECAP2, SMIM30, ZNF165, USP15, TMEM222, KIF15, KIAA1143, CAND1, MRPL40, HIRA, PPIL3,
NIF3L1, LOC101928764, TYW3, SEC14L1, MRPL27, EME1, CRYZ, AARS2, EPRS1, ANKRD40, RBM42, SAR1B, AGBL3, SRSF11, DCTN1, VPS45, METTL1, GARS1, EEF1AKMT3, ZNF226, TRMT44, POLR1F, TMEM248, ZNF335, TCAF2,
REXO4, MRPL21, IGHMBP2, GTPBP10, ZNG1C, UQCC4, PPP1R12B, IPO11, TFPT, PRPF31, YARS1, S100PBP, POLR3B, POLDIP3, FASTKD1, CUEDC2, ZNF461, TTC4, HIF1AN, ZFPL1, SECISBP2L, CDCA5, PTRHD1, CENPO, CCDC59,
RPS20, METTL9, SSBP2, CHD8, CFAP69, AURKB, KLHL12, GTF2H2C, CHMP1B, CCNT1, LAS1L, GPN3, FAM216A, ZHX1-C8orf76, ZHX1, PRRG2, NOSIP, PSD, MTRNR2L8, COA1, ZNG1F, ZBTB45, TSG101, FASTKD4, PPP1R8,
INTS5, ZNF721, UBOX5, PIGG, N4BP2L2, LRRC40, FASTKD5, MSS51, DZIP3, CIP2A, CEP162, PYURF, PIGY, HERC3, ZER1, PARP2, MAGOH, H4C5, SULF1, PRCC, PARL, ZNF185, VPS41, TIMM17A, RYR1,
RBM45, PIGC, PDSS2, COPS8, TMEM230, RINT1, DR1, NUDT9, TAF11, BMS1, C18orf21, RPS6KB2, TOR1A, TFIP11, GINS1, COMMD1, GTF2H2C_2, USP16, GOSR2, DNAJC16, RAD18, CCDC126, UBE2T, MRPS10, ATP5MJ,
TYW2, RPL5, NKAP, CRNKL1, CFAP61, POLR3F, PCBP2, DZANK1, C19orf53, TIPARP, RTN4, NCSTN, IFTAP, DHDDS, COPA, ARL14EP, SAP30BP, RECQL5, CCDC150, ZNF3, PTK2, KIF2C, DBR1, ALS2, TOMM7,
NDUFC2-KCTD14, NDUFC2, AAAS, MRPL45, DBF4B, SNX17, RTKN, EIF2B4, ZCCHC8, SMG7, NUP214, GATB, LAMP1, GTF2B, RAD52, CAPS2, TCEA2, SRRT, SLC30A6, SIRT4, GATAD1, ZNF77, DNAJC19, UEVLD, RABGEF1,
PPP1R12C, TK1, SLC35B4, RNF216, PNKD, COPS4, AAMP, ZNF749, KAT5, EIF2B5, NDRG1, MRI1, HIBADH, HEMK2, CCNB1, PFDN4, SNRPG, USP40, TMEM186, PMM2, NRDE2, CHMP2B, CDK1, TSSC4, RARS1,
KRR1, DYNC1I2, BET1, WTAP, SOD2, DMAC1, HJURP, CFLAR, BBS5, PCM1, NOL8, MATCAP2, ERLEC1, CENPP, ATP5MC2, ASB3, ANLN, SPRYD7, OCEL1, FBXO32, BOD1L1, SLC35A3, RAB18, PPP4R3B, TTC1,
TOX4, RMND1, RAB2B, PSMB7, GORASP2, DCPH1, TBC1D30, GNS, FAN1, DUS1L, BLCAP, ZW10, TMBIM4, APH1A, SART1, MORF4L1, MAP2K1, CYREN, TTI2, G6PC3, FAM240C, EIF3CL, EIF3C, ACVR1, TMTC3,
CEP290, ADPGK, UNK, UBE2Q1, SNAP47, PCYT1A, JMJD4, UBB, TM9SF4, GID4, ATPAF2, THOC1, BAZ2A, NDUFAF4, METTL3, KLHL32, MISO1, MRPL53, USP48, STAU1, OTUD7B, MRPL24, MKRN2, HROB, FASTKD2,
VPS13B, CIPC, PLS1, FDPS, RLF, REXO5, NMT1, TSLIG3A, ERI2, DCAKD, CENPE, ZBTB40, PLK3, PEX11B, INTS1, INKA2, DDX20, MAPKAPK5, DCLRE1B, CTR9, AP4B1, ADPRS, WBP1L, TTF2, KIAA1586,
FEM1B, TMEM94, EXO5, TRAF6, VMA12, RAG1, POLDIP2, LLPH, ZC3H6, SNRPE, ABCB8, PARK7, MRPS7, GGA3, AIRIM, SPRYD4, SLC25A26, FNTB, DDOST, ZSCAN21, MANBAL, AP1B1, ZMPSTE24, RETSAT, VPS8,
TMEM245, SPR, MRPL58, HPS3, GRN, DEPDC1, HEATR1, SPHK2, HSPH1, CYCS, TTC31, MRPL19, CCDC142, ABCF2, TTI1, SCAMP3, RPRD1B, ORMDL3, RBM19, PFKM, NCOR2, FZD1, CBX5, TOP3A, SMCR8,
NPEPL1, HBP1, RIMOC1, TRNAU1AP, NOTCH1, MCF2L, ZNF350, LMAN2, C20orf141, ATF6, PIGK, MUL1, EPHA3, CRKL, SDHD, ZBED8L, POC5, BLOC1S5, ZNF383, RPS26, UBE3B, PES1, CFAP418, ACBD4, RGPD8,
RGPD6, RGPD5, PSMD11, OMA1, DAB1, TBC1D23, POLQ, EFTUD2, DNAAF19, CBLL1, TROAP, TAF5, ERBB3, DDX41, PPP1R3D, MRFAP1L1, FAM217B, EIF2B3, DEPTOR, UTP23, TBPL1, LY6K, DIAPH1, ATAD5, ZNF484,
OGT, CRB1, ZNF862, SLC35A1, MED4, LINGO1, AGK, MRPL20, MPI, C2CD5, VCPIP1, NOTCH2NLA, C8orf44-SGK3, C8orf33, BBS1, ZRANB2, SREBF2, RBM8A, FZR1, APBA1, C10orf88, ATG7, YAE1, SREK1IP1, PEX19,
PEX12, FOXJ3, CWC27, TTC14, SUCLG1, MRPL1, MEMO1, C2orf69, TCF4, LOC100289561, RSRC1, NDUFB3, HYCC2, COX7A2, ATG16L1, TTK, STAT2, CIAO3, ZNF572, TBCD, ADRM1, TMEM71, RPS13, PCID2, H4C12,
FHL2, FAM161A, EDC3, DARS2, CUL4A, CENPL, CCZ1B, CCNA2, BOD1, PSMD9, PLSCR1, NUDCD3, HPD, CDC6, ZNF497, LTN1, METTL26, FBXO22, ZNF26, UBXN4, MDM4, FITM2, ACTR3, UROD, HECTD3,
SRFBP1, PTCD3, POLR1A, GMPPA, VPS4B, SURF6, SLC35A5, ATG3, RAD54L2, MARS1, FAM117B, CHD1L, ARHGAP9, TYW1B, METTL2B, GPAM, S100A13, RPAP3, POLR3E, METTL18, FIRRM, ATP5PO, RTF2, NOC3L, HELB,
ERCC6L2, TTLL11, PIP5K1A, CLPTM1, FAABTP, SNRPD1, RPL37, PRPSAP1, DLAT, SNAPIN, MRPS16, EXOSC9, ARMC8, UBL7, OS9, ESCO2, DHX16, CCT8, ZGPAT, TRMT10C, SKIC2, RPL38, NELFE, ARFRP1, ABCC10,
THUMPD3, OGFOD2, INTS7, DTL, ATXN2L, TIMELESS, PRPF18, NDUFA9, MUS81, KIF23, FRS2, CEP120, CDK12, BRIX1, AKAP3, SULF2, FBXL18, DIAPH3, ATG14, ZNF391, NOTCH2, KLHDC10, FBXO46, CCDC14, CSTPP1

Factor: RBBP4 (RB binding protein 4, chromatin remodeling factor)
